ahi1
Homo sapiens, Harmonizome dataset GeneRIF Biological Term Annotations

Abelson helper integration site 1. This gene is apparently required for both cerebellar and cortical development in humans. This gene mutations cause specific forms of Joubert syndrome-related disorders. Joubert syndrome (JS) is a recessively inherited developmental brain disorder with several identified causative chromosomal loci. Alternatively spliced transcript variants encoding different isoforms have been identified. [provided by RefSeq, Oct 2008] (NCBI Entrez Gene Database, 54806)

Set type: biological term
Association: gene-biological term associations from literature-supported statements describing functions of genes
Measurement: association by literature curation

Genes (6):
- RPGRIP1L (RPGRIP1 like)
- AHI1 (Abelson helper integration site 1)
- CDKN1C (cyclin dependent kinase inhibitor 1C)
- HTR2C (5-hydroxytryptamine receptor 2C)
- NPHP1 (nephrocystin 1)
- CEP290 (centrosomal protein 290)
